Organism: Homo sapiens
Source: HGNC gene groups

Adrenoceptors (9):
- ADRA1A (adrenoceptor alpha 1A)
- ADRA1B (adrenoceptor alpha 1B)
- ADRA1D (adrenoceptor alpha 1D)
- ADRA2A (adrenoceptor alpha 2A)
- ADRA2B (adrenoceptor alpha 2B)
- ADRA2C (adrenoceptor alpha 2C)
- ADRB1 (adrenoceptor beta 1)
- ADRB2 (adrenoceptor beta 2)
- ADRB3 (adrenoceptor beta 3)

5-hydroxytryptamine G protein-coupled (13):
HTR5A, HTR1B, HTR1E, HTR1A, HTR2B, HTR6, HTR2A, HTR5BP, HTR2C, HTR1D, HTR1F, HTR7, HTR4

Cholinergic muscarinic (5):
CHRM3, CHRM2, CHRM1, CHRM4, CHRM5

Dopamine (5):
DRD1 DRD2 DRD3 DRD4 DRD5

Histamine (4):
HRH1 HRH2 HRH3 HRH4

Trace (9):
- TAAR7P
- TAAR8
- TAAR4P
- TAAR6
- TAAR9
- TAAR1
- TAAR3P
- TAAR2
- TAAR5

Gene group: Amine receptors
Biogenic amine receptor are a variety of neurotransmitter receptors that are sensitive to biogenic amine neurotransmitters. They belong to the G protein-coupled receptor (GPCR) family of transmembrane receptors, specifically within GPCR 'Family A' ( Rhodopsin -like receptors).
Identifier: HGNC group 168
Parent terms: subgroup of G protein-coupled receptors, Class A rhodopsin-like
Child terms with annotated genes: Adrenoceptors (ADR) (9); 5-hydroxytryptamine receptors, G protein-coupled (HTR) (13); Cholinergic receptors muscarinic (CHRM) (5); Dopamine receptors (DRD) (5); Histamine receptors (HRH) (4); Trace amine receptors (TAAR) (9)
